Organism: Homo sapiens
Source: TargetScan Human 7.2
Method: predicted from conserved seed matches in 3' UTRs; 8mer sites are usually the strongest, then 7mer-m8 and 7mer-A1

Predicted targets whose best site is 7mer-a1 (21):
ARHGAP9, CCDC97, CYP26B1, FBXO41, HAP1, HNRNPA0, LRRC4B, LYNX1, MYO1F, NCBP3, NPFFR1, PAPOLG, PER2, POC1B-GALNT4, RPS14, SAP30BP, SHANK3, SMTNL2, STXBP1, TMEM132B, VASP

Predicted targets whose best site is 7mer-m8 (83):
ACVRL1 ANTKMT APH1A APPBP2 BCL2L2 C2CD2L CAPN7 CDC6 CDYL2 CFAP263 CFL2 CHD3 CLIP2 COL26A1 CSRNP3 CTIF DDHD1 DGCR2 DLGAP3 DMPK DMWD DYRK1B EFNA4-EFNA3 ERGIC1 ERN1
ESS2 FADS2 FOXP4 GATAD2B GDAP2 GIPC1 GTF2F1 HSD17B8 IGF2BP1 IL1RAPL1 IMPG1 KDM4B KIAA1614 LDLRAD2 LINC01460 MAPK8IP3 MBD6 MN1 MOCS1 MOG MS4A15 N4BP3 NFASC NFKBID NLE1
NOVA2 P2RX6 PADI2 PBX2 PDE1B PEA15 PIP4K2B POFUT1 PORCN PPARGC1B PPP6C PRR3 PSMB5 PTPN11 RPUSD1 SCIMP SHISA6 SIT1 SMARCD1 SPRED3 SRCAP STK4 SYNGAP1 SZRD1 TEAD3
TEX261 TRIOBP TSKU TSNARE1 USP13 VWA1 ZC3H7B ZNF703

Predicted targets whose best site is 8mer (87):
EIF5B NIPAL2 C10orf71 ARHGAP19-SLIT1 PTGS1 RNF207 CSRNP2 TAF10 ISCA2 DERL3 OTUD7B GCNT4 DNAJB5 ZNF644 HYCC2 PAIP2B RABIF RASL10B MARCKS CNN2 PGBD5 LRFN1 TCF7 TLN1 RTF1
ELAVL3 ZBTB8A FAF1 OTOP3 SLC39A13 PDGFRA PEG10 KAT7 BCL6B DIS3 RPL18 RSBN1 PAPLN AMD1 SEMA4G GRAMD1B NUP98 USP20 PSD4 ASB13 STK40 VPS13B SPEM2 MRPL17 RORB
HIPK3 DOK4 ZBTB20 RGMB TMEM35A CELF3 SYT2 PLA2G15 B4GALT5 AL354993.1 ELAVL4 SP2 SIX5 NFIB NRG2 CSMD2 ELOVL1 FNBP1 MED29 ZBTB4 MYT1L CREB3L2 SRGAP3 KDM5B ZBTB10
RPRD2 KAT8 FAM222B ZMYM4 POGK IQGAP3 BNC2 ENSG00000142539 DNAJA2 SHOC2 IKZF3 RUNDC1

microRNA family: miR-491-5p
